Organism: Mus musculus
Source: MSigDB 2026.2.Mm, Mammalian Phenotype Ontology

Members (52):
Gnptab, Arx, Rgs2, Car1, Neurod1, Brinp1, Agtr2, Atp6v0a1, Atp6v1b2, Dpysl4, Mapt, Snap25, Ss18l1, Cav1, Tubg1, Abi2, Trp73, Prnp, Nfib, Slc9a6, Adcy3, Eif4ebp2, Ptpn6, Chmp2b, Lnx1,
Nfix, Gabbr2, Gabra5, Trib2, Cd81, Gdi1, Dcx, Clstn3, Mecp2, Hdac2, C3, Reln, Tlr3, Tmem151b, Lmx1a, Ncam1, Zbtb20, Tnr, Dab1, Lef1, Slc1a2, Abcb1a, Npc1, Man2b1, Gria2,
Sox11, Eml1

Set: MP_ABNORMAL_HIPPOCAMPUS_REGION_MORPHOLOGY
any structural anomaly of a part or parts of the hippocampus that have a particular function
Exact source: MP:0008262
